positive regulation of protein localization to membrane
Gallus gallus, Gene Ontology annotations

Any process that activates or increases the frequency, rate or extent of protein localization to membrane.

Identifier: GO:1905477
Synonyms: positive regulation of protein localisation in membrane; positive regulation of protein localization in membrane; up regulation of protein localisation in membrane; up regulation of protein localization in membrane; up regulation of protein localization to membrane; up-regulation of protein localisation in membrane
Parent terms: is a positive regulation of cellular process; is a positive regulation of protein localization; is a regulation of protein localization to membrane
Regulates: positively regulates protein localization to membrane
Child terms with annotated genes: positive regulation of protein localization to plasma membrane (31); positive regulation of receptor clustering (7)
Aspect: biological process
Evidence codes: IEA electronic annotation

Genes annotated directly: involved in, IEA (4):
PDZK1P1 PKP1 OSGIN1 PARK2

Further genes annotated to more specific terms (37):
LOC107050760, PGRMC1, SPTBN1, TNFAIP6, ZDHHC5, PRKCI, AGR2, MUSK, CIB1, DPP10, GPER1, RAMP3, CD81, LRP4, ITGB1, STAC, SQSTM1, ATP2C1, LRP1, ITGA3, EPHA2, EPHA3, VIL1, KIF5B, LGALS3,
MESDC2, LAMB1, SDC4, ARHGEF16, EGFR, LAMA1, ATP2B4, DLG1, CNST, RACK1, ARF6, ACSL3
